Organism: Homo sapiens
Source: ChEA3 tissue library, osteoblast
Content: genes co-expressed with the factor in samples of this tissue

Co-expressed genes (300):
MAP2K7, ZNF358, SLC2A4RG, UBE2J2, INO80E, ZNF414, HSF1, ZNF768, UBALD1, ZNF580, FBRSL1, ZNF579, RAB11B, SLC25A28, FO538757.1, INAFM1, SSBP4, DNAJC4, PCGF2, TRABD, BORCS8-MEF2B, TLE5, INTS11, ZNF865, NR2F6,
ZNF444, TMEM216, TJAP1, CRTC2, CXXC1, ZFYVE19, CSNK1D, TMUB1, INTS15, GNB2, RNF220, CTC-260F20.3, EVA1B, TBPL2, EPN1, BAX, IER5, POLR3E, THAP11, DNM1, NPW, SSPOP, ENTREP3, PUS1, SHISA5,
MAZ, RNASEK-C17orf49, PLCXD1, PIGQ, SKIDA1, RING1, ABHD17A, RPL3, CITED4, CTDNEP1, DLG4, PRR14, C1orf35, TRIP10, PABPN1, CST3, MEN1, ZFPM1, ARAP3, FZD2, KRT10, FAAP20, NOP53, ATP5F1D, PSPN,
RPL36A-HNRNPH2, PLD3, CLASRP, IFITM3, SCRIB, SPSB3, SOX12, CTU1, ING5, USP21, CEL, NSMF, YBX3, QTRT1, MTA1, FCHO1, PARP4P2, ATG4B, MAP4K2, SCAF1, MED29, DUS1L, ARAF, TMEM39B, CDC42EP5,
CDC34, TRIP6, BTBD2, USP43, RPL13, TMEM238, RTL8A, SF3A2, ZNF628, YBX1P9, SHF, ZBTB12, JUND, RP11-208P4.1, MYPOP, AKR1B1P7, H1-10, NELFA, CDK10, AUP1, KRI1, RANBP3, FLOT1, HSD17B1, PLCD3,
PLEKHH3, CCND3, BCRP3, PTMS, NME3, SELENOO, TRIR, AC234582.2, SNX22, NECAB3, NECTIN2, TAF6, GTPBP3, BCRP2, JOSD2, HEXD, CIZ1, HOXC12, DRD4, COL9A3, RP11-158N24.1, CTD-2576F9.1, BBS5, NHERF2, BICRA,
PROB1, WBP1, ZNF598, PPP1R35, ETNK2, SIPA1, RABAC1, MED16, PRKD2, MBD3, NKX6-2, PBX2, VPS28, RP11-1035H13.3, ITM2C, SSU72, WRNIP1, DAZAP1, GIT1, C1QTNF4, SAFB, SLC22A20P, RPL28, TMUB2, VASH1,
PCBP2, PRICKLE4, AP1M1, CHKB-CPT1B, PTOV1, TNIP2, GRHL1, CYP2W1, CNOT3, E2F4, PANO1, REXO1, AGPAT1, OGFR, CHST14, RAD9A, TFEB, SLC13A3, GGA1, GRAMD1A, HDAC7, ISYNA1, HMG20B, REXO4, CCDC106,
RNF166, DOC2A, THAP3, IRF2BPL, ZNF219, HIF3A, UBE2I, C8orf82, MUTYH, SLC75A1, SART1, WASHC1, RPS9, FOXP4, SPMIP8, EIF3CL, UQCRFS1P1, ZSCAN22, DEF6, TMEM259, RP11-192H23.4, ABHD8, APBA3, SIX5, USF2,
MOV10L1, RP11-795A2.2, PGLS, SLC39A3, RASL10B, RPLP1, F7, RP11-101E3.5, RP11-655B23.1, PIM3, RNF44, TRIM56, SHFL, MTG2, CHRNA10, COL9A2, SH3BP2, RNASE10, PCED1A, PPP1R12C, TNFSF12, ZNF787, TRAF7, WASH7P, SETD1A,
IRF3, METTL25B, TRMT1, TMEM52B, TBXA2R, SUPT5H, FAHD2CP, FAM171A2, TSSC2, SORBS3, ZCCHC3, PLTP, HMGB1P20, CCDC85B, GYPC, RP5-875O13.6, LY6E, LRRC24, SHARPIN, PPDPF, MMP27, TRNP1, ZNF513, MED15P9, KRT8P10,
TGFBR3L, RRP7BP, RBM38, SEMA4D, PEX11A, SPACDR, OXER1, CT47A12, COL27A1, PPP5C, C11orf68, NIPAL4, GPN2, OCA2, TMEM240, IQCJ-SCHIP1, MAP3K11, SNX15, TSC22D4, AARD, PLA2G4B, CDC42EP4, RUSC1, TOR4A, PRR12

Transcription factor: FIZ1 (FLT3 interacting zinc finger 1)
